GO term: termination of RNA polymerase II transcription
Species: Aspergillus nidulans FGSC A4
Database: Gene Ontology annotations
Description: A transcription termination process that completes the production of a primary RNA polymerase II transcript.
Identifier: GO:0006369
Synonyms: RNA 3'-end formation by RNA polymerase II; RNA polymerase II transcription termination; transcription termination from Pol II promoter; transcription termination from RNA polymerase II promoter
Parent terms: is a DNA-templated transcription termination; part of transcription by RNA polymerase II
Child terms with annotated genes: termination of RNA polymerase II transcription, poly(A)-coupled (2); termination of RNA polymerase II transcription, exosome-dependent (1)
Aspect: biological process
Evidence codes: IBA biological aspect of ancestor; IEA electronic annotation

Genes annotated directly (5):
- ANIA_00809 (DNA-directed RNA polymerase II core subunit RPO21): involved in, IBA; IEA
- ANIA_08276 (Nrd1 complex RNA-binding subunit): involved in, IEA
- ssuA (RNA polymerase II subunit A C-terminal domain phosphatase): involved in, IBA
- ANIA_05124 (putative mRNA cleavage factor complex component Pcf11): involved in, IEA
- ANIA_11224 (ribonuclease III): involved in, IBA

Further genes annotated to more specific terms (2):
- ANIA_03812 (exosome non-catalytic core subunit SKI6)
- rai1
